Organism: Homo sapiens
Source: miEAA, miRTarBase mature

microRNAs (33):
hsa-miR-1258, hsa-miR-2110, hsa-miR-22-3p, hsa-miR-2682-3p, hsa-miR-3152-3p, hsa-miR-33b-3p, hsa-miR-3921, hsa-miR-4251, hsa-miR-4271, hsa-miR-4278, hsa-miR-4329, hsa-miR-4455, hsa-miR-4651, hsa-miR-4653-5p, hsa-miR-4694-5p, hsa-miR-4725-3p, hsa-miR-491-5p, hsa-miR-515-3p, hsa-miR-519e-3p, hsa-miR-539-5p, hsa-miR-608, hsa-miR-609, hsa-miR-6756-5p, hsa-miR-6761-5p, hsa-miR-6766-5p,
hsa-miR-6772-5p, hsa-miR-6776-5p, hsa-miR-6780b-5p, hsa-miR-6781-3p, hsa-miR-6782-5p, hsa-miR-6789-5p, hsa-miR-6824-5p, hsa-miR-92a-2-5p

microRNA set: GLIS2
